# ZNF836 (zinc finger protein 836)

Organism: Homo sapiens
Source: ChEA3 tissue library, liver
Content: genes co-expressed with the factor in samples of this tissue

Co-expressed genes (300):
ZNF701, ZNF880, ZNF766, PRKACB, TC2N, ARSG, ZNF610, ERV3-1, ARL6IP6, SLC44A2, ZNF611, ABO, ZNF321P, H3-5, TRPM4, ZNF430, CLIC3, LDAF1, PRMT2, AMZ2, POC1B, CRACR2A, ZNF92, ZNF14, FAM227A,
RHOH, ZNF260, ZNF487, ZNF28, GTF2A2, RP11-705C15.2, GJB5, YPEL5, ZNF879, ZNF808, ZNF708, GATA3, OSTF1, TMEM50A, TNFAIP8, ARL6IP5, RNF24, SANBR, ZNF439, TMEM71, ZNF43, SEPTIN7, HMGB1P8, HCAR1, RAB31,
PTPN12, TESMIN, TAGLN2, ZNF107, WIPF1, CDC42SE2, ZNF600, DUSP11, GNPDA2, B3GALT4, PIK3CG, ZNF737, STK17B, ZNF829, ZNF83, LPAR5, SEMA4D, MSLN, ZNF528, NUDT19, DCK, TRAPPC2, ALDOAP1, ABI1, ZNF876P,
ZNF432, GDPD3, MBD5, HENMT1, VRK2, DGKA, UNC93B2, CACNG8, SH3BGRL3, SIDT1, TMSB4X, INKA2, CEP89, YWHAZ, RPS11P5, P2RY10, RP13-130D24.1, STAU2, RAP1B, ZNF567, MTRNR2L5, MTRNR2L7, DAZAP2, MOB1A, TET2,
RAD17P1, SYCP2, RP11-492D6.3, ZNF138, KIAA0513, ZNF253, ZCCHC17, ZNF350, ZNF816, PTGER2, SLC37A1, SYTL1, TRPS1, GPR18, LAT, SERPINB5, ILK, RP11-255H23.2, MBNL1, SLA2, SULT2B1, PIP4K2A, STARD3NL, B2M, HEATR9,
BIN2, ZNF85, ARB2A, CFAP97D1, ZNF440, ITGB1BP1, RBM18, DUSP28, MOB3A, ZNF473, ZNF283, EPN3, PCMTD1, PDCD10, EFCAB13, ARPC2, TRAFD1, NDE1, ZNF571, TLK1, XPNPEP1, APOBEC3C, HDAC9, SRPK2, PRLR,
CAPZA1, HMGN4, PXDNL, SLC17A7, BPTF, ARID2, CAP1, ZNF480, UQCRHL, HACD4, CSTPP1, RFX3, ZNF626, PCDHGA10, PPP5D1P, CCDC157, IPCEF1, ISY1, PRKCQ, DNAAF11, ERBB4, IRAG2, ELF1, RSPH9, CTB-95D12.1,
ZFP82, FTH1P2, NKAIN1, TUBA4A, MYL12A, AL023875.1, KCTD1, TRGV10, H3-3B, RIMS1, SLC35E1, RAB11A, RARG, ZNF714, MAX, ATF7IP, WDSUB1, VAV3, STK4, SKAP2, FOXP1, ZNF630, SMIM3, HIVEP3, TMEM67,
RP11-557C9.1, TNRC18P1, CMTM1, KCNRG, MAML3, SYTL2, EPS15L1, QTMAN, CHCHD3P1, GRK4, RNF38, KMT2E, RAB30, MNMIP1, TDRD12, CD96, H3-3A, SUPT4H1, PHC3, FXYD3, CST9, TANC2, GPR139, AC007325.1, CENPBD2P,
RAB6D, ANKRD36, DAPP1, ITM2A, DNAAF3, SERTAD4, TAF7, ARHGDIB, MSANTD3-TMEFF1, CCL5, ELAPOR1, DRAXIN, ZNF250, BANK1, CTD-2008P7.6, LRP12, NIPAL3, AC073551.1, RPGRIP1L, DOK1, PCNP, RGS22, SDK2, TFF3, STPG1,
BLZF1, PPP3CA, SAXO6, KIF2A, C2orf68, FYB1, ADAM29, CARD19, SYK, TBPL1, ZNF354A, ZMYM5, HTN3, RP11-95M15.2, FLI1, RAP1GDS1, CRLF3, MAP4K5, ITIH6, M1AP, UBAC2, GS1-124K5.12, STX7, ZNF827, PTMAP5,
ATL1, ORAI2, UIMC1, DNAH3, UBXN2A, PCP2, HOXB13, AMZ2P1, RP11-47I22.4, PTGES3L, DOK2, METTL22, OR7E22P, PRR29, ASAP2, ZNF843, CDKN2AIP, ZNF91, LRRC49, HPCA, DDX11L16, GNGT2, USP29, KLRC3, RP11-575N15.1
